RV1729
Homo sapiens, Probes & Drugs

Targets (4):
- PIK3CA (phosphatidylinositol-4,5-bisphosphate 3-kinase catalytic subunit alpha): inhibitor; biochemical pActivity 6.71
- PIK3CB (phosphatidylinositol-4,5-bisphosphate 3-kinase catalytic subunit beta): biochemical pActivity 7.62
- PIK3CD (phosphatidylinositol-4,5-bisphosphate 3-kinase catalytic subunit delta): inhibitor; biochemical pActivity 7.92; cellular pActivity 7.92
- PIK3CG (phosphatidylinositol-4,5-bisphosphate 3-kinase catalytic subunit gamma): inhibitor; biochemical pActivity 7.6; cellular pActivity 7.6
